Organism: Homo sapiens
Source: miEAA, miRTarBase mature

microRNAs (24):
- hsa-miR-106b-5p
- hsa-miR-155-5p
- hsa-miR-17-5p
- hsa-miR-181a-5p
- hsa-miR-181b-5p
- hsa-miR-181c-5p
- hsa-miR-181d-5p
- hsa-miR-193b-3p
- hsa-miR-20a-5p
- hsa-miR-20b-5p
- hsa-miR-221-3p
- hsa-miR-222-3p
- hsa-miR-26a-5p
- hsa-miR-26b-5p
- hsa-miR-338-3p
- hsa-miR-339-5p
- hsa-miR-3672
- hsa-miR-374a-5p
- hsa-miR-4524a-3p
- hsa-miR-5189-3p
- hsa-miR-519d-3p
- hsa-miR-6864-3p
- hsa-miR-92a-3p
- hsa-miR-93-5p

microRNA set: SSX2IP
